Phenotype: Cholecystitis
Species: Homo sapiens
Database: Human Phenotype Ontology gene annotations
Description: The presence of inflammatory changes in the gallbladder.
Identifier: HP:0001082
Synonyms: Gallbladder inflammation; Recurrent cholecystitis; Unusual cholecystitis
Parent terms: is a Abnormal gallbladder physiology; is a Unusual gastrointestinal infection

Genes with this phenotype in their diseases (22):
- ATP8B1 (ATPase phospholipid transporting 8B1): Intrahepatic cholestasis of pregnancy (ORPHA:69665, very rare)
- TMEM63B (transmembrane protein 63B): developmental and epileptic encephalopathy 118 (OMIM:621250, 1/1)
- CALR (calreticulin): Budd-Chiari syndrome (ORPHA:131, occasional)
- PSAP (prosaposin): Metachromatic leukodystrophy, adult form (ORPHA:309271, occasional); Metachromatic leukodystrophy, late infantile form (ORPHA:309256, occasional); Metachromatic leukodystrophy, juvenile form (ORPHA:309263, occasional)
- MECP2 (methyl-CpG binding protein 2): Rett syndrome (ORPHA:778, occasional)
- POT1 (protection of telomeres 1): pulmonary fibrosis and/or bone marrow failure syndrome, telomere-related, 8 (OMIM:620367, 1/1)
- IGHG2 (immunoglobulin heavy constant gamma 2 (G2m marker)): Recurrent infections associated with rare immunoglobulin isotypes deficiency (ORPHA:183675, very rare)
- NR1H4 (nuclear receptor subfamily 1 group H member 4): Intrahepatic cholestasis of pregnancy (ORPHA:69665, very rare)
- TPI1 (triosephosphate isomerase 1): triosephosphate isomerase deficiency (OMIM:615512)
- PKLR (pyruvate kinase L/R): pyruvate kinase deficiency of red cells (OMIM:266200)
- IGKC (immunoglobulin kappa constant): Recurrent infections associated with rare immunoglobulin isotypes deficiency (ORPHA:183675, very rare)
- GPI (glucose-6-phosphate isomerase): hemolytic anemia due to glucophosphate isomerase deficiency (OMIM:613470); Hemolytic anemia due to glucophosphate isomerase deficiency (ORPHA:712, occasional)
- JAK2 (Janus kinase 2): Budd-Chiari syndrome (ORPHA:131, occasional)
- F5 (coagulation factor V): Budd-Chiari syndrome (ORPHA:131, occasional)
- TFE3 (transcription factor binding to IGHM enhancer 3): intellectual developmental disorder, X-linked, syndromic, with pigmentary mosaicism and coarse facies (OMIM:301066, 1/2)
- PNPLA2 (patatin like domain 2, triacylglycerol lipase): Neutral lipid storage disease with myopathy (ORPHA:98908, very rare)
- ABCB11 (ATP binding cassette subfamily B member 11): Intrahepatic cholestasis of pregnancy (ORPHA:69665, very rare)
- ABCB4 (ATP binding cassette subfamily B member 4): Low phospholipid-associated cholelithiasis (ORPHA:69663, occasional); gallbladder disease 1 (OMIM:600803); Intrahepatic cholestasis of pregnancy (ORPHA:69665, very rare)
- ALDOA (aldolase, fructose-bisphosphate A): glycogen storage disease due to aldolase A deficiency (OMIM:611881)
- PAN2 (poly(A) specific ribonuclease subunit PAN2): developmental delay with variable cardiac and renal congenital anomalies and dysmorphic facies (OMIM:621384, 1/1)
- HK1 (hexokinase 1): non-spherocytic hemolytic anemia due to hexokinase deficiency (OMIM:235700)
- ARSA (arylsulfatase A): Metachromatic leukodystrophy, adult form (ORPHA:309271, occasional); Metachromatic leukodystrophy, late infantile form (ORPHA:309256, occasional); Metachromatic leukodystrophy, juvenile form (ORPHA:309263, occasional); 1 more
